GO term: cytoplasmic stress granule disassembly
Species: Bos taurus
Database: Gene Ontology annotations
Description: The disaggregation of a cytoplasmic stress granule into its constituent protein and RNA parts.
Identifier: GO:0035617
Parent terms: is a protein-RNA complex disassembly; is a organelle disassembly
Aspect: biological process
Evidence codes: IBA biological aspect of ancestor; IEA electronic annotation; ISS sequence or structural similarity

Genes annotated directly (5):
- FAF2 (Fas associated factor family member 2): involved in, ISS
- KIF5B (kinesin family member 5B): involved in, IEA
- TRIM21 (tripartite motif containing 21): involved in, ISS
- VCP (valosin containing protein): involved in, IEA; ISS
- ZFAND1 (zinc finger AN1-type containing 1): involved in, IBA; IEA
